Disease: Creutzfeldt-Jakob disease
Species: Homo sapiens
Database: Rat Genome Database disease ontology annotations
Description: A rare transmissible encephalopathy most prevalent between the ages of 50 and 70 years. Affected individuals may present with sleep disturbances, personality changes, ATAXIA; APHASIA, visual loss, weakness, muscle atrophy, MYOCLONUS, progressive dementia, and death within one year of disease onset. A familial form exhibiting autosomal dominant inheritance and a new variant CJD (potentially associated with ENCEPHALOPATHY, BOVINE SPONGIFORM) have been described. Pathological features include prominent cerebellar and cerebral cortical spongiform degeneration and the presence of PRIONS. (From N Engl J Med, 1998 Dec 31;339(27))
Identifier: DOID:11949
Synonyms: CJD; Creutzfeldt Jacob Disease; Creutzfeldt Jacob syndrome; Creutzfeldt-Jakob syndrome; familial Creutzfeldt Jakob disease; familial Creutzfeldt-Jakob diseases
Parent terms: is a dementia; is a prion disease
Child terms with annotated genes: Sporadic Creutzfeldt-Jakob Disease (7)
Evidence codes: EXP inferred from experiment; IAGP association of genotype and phenotype; IDA direct assay; IEP expression pattern; ISO sequence orthology; ISS sequence or structural similarity

Genes annotated directly (26):
- ALDH1A1 (aldehyde dehydrogenase 1 family member A1): EXP from CTD PMID:23349890
- ATF6 (activating transcription factor 6): EXP from CTD PMID:23349890
- CPED1 (cadherin like and PC-esterase domain containing 1): EXP from CTD PMID:23349890
- CTSS (cathepsin S): ISO PMID:12368333
- GALC (galactosylceramidase): IEP PMID:30009661
- H4C4 (H4 clustered histone 4): EXP from CTD PMID:23349890
- HLA-DQB1 (major histocompatibility complex, class II, DQ beta 1): EXP from CTD | susceptibility, IAGP from OMIM
- IL1A (interleukin 1 alpha): ISO PMID:8790403
- KLRC2 (killer cell lectin like receptor C2): EXP from CTD PMID:23349890
- KRT73 (keratin 73): EXP from CTD PMID:23349890
- MAPT (microtubule associated protein tau): IEP PMID:27929120; IEP PMID:29368621; IEP PMID:30309804; 1 more
- MSL3B (MSL complex subunit 3B): EXP from CTD PMID:23349890
- NEFH (neurofilament heavy chain): IEP PMID:27929120
- NEFL (neurofilament light chain): IEP PMID:27929120; IEP PMID:29368621; IEP PMID:30309804; 1 more
- PRNP (prion protein (Kanno blood group)): EXP from CTD PMID:12572668; IAGP from ClinVar; IAGP from OMIM; 7 more
- PTGS1 (prostaglandin-endoperoxide synthase 1): IEP PMID:12663931
- PTGS2 (prostaglandin-endoperoxide synthase 2): IEP PMID:12663931
- S100B (S100 calcium binding protein B): IEP PMID:20855493; IEP PMID:27929120
- SERPINA3 (serpin family A member 3): IEP PMID:29142239 | disease progression, ISO PMID:29142239
- SNCA (synuclein alpha): IEP PMID:18625222
- SNORA16B (small nucleolar RNA, H/ACA box 16B): EXP from CTD PMID:23349890
- SNORD3A (small nucleolar RNA, C/D box 3A): EXP from CTD PMID:23349890
- SRD5A3 (steroid 5 alpha-reductase 3): EXP from CTD PMID:23349890
- STX1A (syntaxin 1A): IDA PMID:10842016
- TUBB2A (tubulin beta 2A class IIa): EXP from CTD PMID:23349890
- YWHAG (tyrosine 3-monooxygenase/tryptophan 5-monooxygenase activation protein gamma): IEP PMID:27929120; IEP PMID:30309804; IEP PMID:31541342

Further genes annotated to more specific terms (2):
EIF2AK2, GUCY1B1
